# GO0045178 basal part of cell

Organism: Mus musculus
Source: miEAA, miRWalk GO mature

microRNAs (3):
mmu-miR-122-5p mmu-miR-15a-5p mmu-miR-19b-3p
